Disease: inclusion body myopathy with early-onset Paget disease of bone with or without frontotemporal dementia 2
Species: Saccharomyces cerevisiae S288C
Database: Alliance of Genome Resources disease annotations
Description: An inclusion body myopathy with Paget disease of bone and frontotemporal dementia that has material basis in heterozygous mutation in HNRPA2B1 on 7p15.2.
Identifier: DOID:0111384
Synonyms: IBMPFD2; Inclusion Body Myopathy with Early-Onset Paget Disease with or without Frontotemporal Dementia 2; MSP2; multisystem proteinopathy 2
Parent terms: is a autosomal dominant disease; is a inclusion body myopathy with Paget disease of bone and frontotemporal dementia
Evidence codes: IEA electronic annotation

Associated genes (1):
- NOP13 (Nop13p): implicated via orthology, IEA based on HNRNPA2B1 (Hsa)
